microRNA set: positive regulation of proteolysis
Species: Mus musculus
Database: miEAA, miRPathDB GO Biological process mature

microRNAs (5):
mmu-miR-125b-2-3p, mmu-miR-1948-3p, mmu-miR-1960, mmu-miR-654-5p, mmu-miR-682
